# regulation of actin filament-based process

Organism: Canis lupus familiaris
Source: Gene Ontology annotations
Aspect: biological process
Evidence codes: IBA biological aspect of ancestor; IEA electronic annotation

Any process that modulates the frequency, rate or extent of any cellular process that depends upon or alters the actin cytoskeleton.

Genes annotated directly (1):
- ABRACL (ABRA C-terminal like): involved in, IBA; IEA

Further genes annotated to more specific terms (239):
CSF3, ARHGEF5, SMAD4, CAPZA2, WASHC5, NCK1, NAA20, RAB40B, ARAP1, GMFB, FCHSD2, PPM1E, WHAMM, FLII, ABL1, A0A8I3PNN9, DBNL, PFN3, EFNA5, ARHGEF10L, GSN, SRI, DMTN, WASF1, CCL21,
CDC42EP2, SYNPO2, A0A8I3NIK5, GJA5, MTSS1, CCDC88A, TMOD4, HCN4, WDR1, CARMIL2, CAPZB, PFN2, ARHGAP35, ROCK1, MTPN, F2RL1, PTK2B, BAIAP2L2, ESAM, RHOG2, PDPN, EDN1, TMOD1, FER, CAV3,
ARHGEF19, A0A8I3NQG6, PLEKHH2, ASAP3, CYRIB, SNX9, LMOD1, XIRP2, PFN1, CTTN, ECT2, FAM107A, SH3PXD2B, FCHSD1, PYCARD, CAV1, NF2, A0A8I3S634, TESK1, CARMIL1, HRAS, A0A8I3RV69, TNNC1, CYRIA, CAPG,
SERPINF2, A0A8I3NXL7, FHOD1, DSP, CFL2, SPTB, PRKN, PDXP, SSH1, NCKAP1, CORO1A, SSH3, CSF1R, DNAI3, C9orf72, RGCC, BAIAP2, PRKCE, RHOD, CAPZA3, LIMCH1, ARPC5L, SYNPO2L, CDC42EP4, GPR65,
PDGFRB, BST1, COTL1, PLEK, MYOC, SMIM22, A0A8I3N4J8, RHOG, SYNPO, WASF3, LOC106558389, SPTBN2, MYO3A, WASF2, RHOA, FHOD3, TSC1, ODAM, MYO3B, KANK4, DLG1, ADD1, VILL, SSH2, CAPN10,
PICK1, TWF1, SCN5A, ALOX15, ABITRAM, CGNL1, HAX1, ADRB2, CYFIP2, CDC42EP5, CIT, STC1, ARFIP1, PKP2, LIMK1, KANK3, CARMIL3, RHPN1, LMOD3, RASA1, ARHGAP17, PLN, ARHGAP44, NCK2, ARHGEF16,
BAIAP2L1, INPP5K, LMOD2, CTNNA3, FERMT2, DAPK3, DIXDC1, RAC1, GBA2, KANK1, IQGAP1, MYADM, EVL, PHLDB2, A0A8I3P6S3, ARHGAP28, TRPM2, SIGLEC15, RND2, ARHGEF26, CDK5R1, TAOK2, PROX1, ARHGEF15, LPAR1,
ROCK2, SVIL, ARFIP2, SH3BP1, LOC612266, TGFB3, MYH9, RHOC, AP1AR, MLST8, NGEF, VASP, MTOR, SCIN, CCL26, ADD2, EPHA1, A0A8I3RRG9, CRACD, KANK2, AVIL, ARFGEF1, TWF2, TMOD3, RND1,
MYLK2, GMFG, DSG2, HIP1R, VIL1, RAPGEF3, ACTN2, TGFB2, ARAP3, ARPC5, SPTBN1, RALA, PLEKHG2, HCLS1, DSC2, ARPIN, LIMA1, INPPL1, ADD3, BMP10, HCK, GPM6B, RHOBTB1, RAC2, DLC1,
RAC3, A0A8I3N0P9, PRKCD, APOA1, RYR2, RHPN2, ARHGEF18, LATS1, ARHGEF10, CDC42EP3, ARHGAP18, CDC42EP1, CYFIP1, PEAK3

Identifier: GO:0032970
Parent terms: is a regulation of cellular process
Regulates: regulates actin filament-based process
Child terms with annotated genes: regulation of actin cytoskeleton organization (220); regulation of actin filament-based movement (19); regulation of actin filament severing (1)
